protein storage
Sus scrofa, Gene Ontology annotations

The accumulation and maintenance in cells of proteins. Protein reserves can be accumulated during early developmental stages for mobilization and utilization at later stages of development.

Identifier: GO:0140089
Parent terms: is a nutrient storage
Aspect: biological process
Evidence codes: IEA electronic annotation

Genes annotated directly (2):
- A0A8W4FQ06: involved in, IEA
- PADI6 (peptidyl arginine deiminase 6): involved in, IEA
